Gene list: PMC8575930-42003 2021 2770 MOESM4 ESM.xlsx-Sheet1-Supplementary Table 2 Sensitivity Causing Hits In The SIRT Inhibitor Screen Of DDR TS CGC Genes In CAL51 Cells DDR1
Species: Homo sapiens
Database: Enrichr library Rummagene kinases
Study: PMC8575930
Set type: gene sets mined from supplementary tables of open-access papers
Resource: https://rummagene.com/

Genes (55):
ATR, BRCA1, CCND1, CD74, CNBP, CRLF2, DCLRE1A, DDIT3, EPHB3, EZR, FANCC, FIP1L1, FOXO3, HIP1, HUS1, KLF6, KRAS, LMO1, MDM4, MNX1, MSH3, MSH6, MST1R, MUTYH, NUMA1,
OGG1, PAFAH1B2, PDPK1, PDPK2P, PGK1, POLK, PRKCB, RAD1, RANBP17, RECQL4, SMAD4, SOCS1, SOX2, SS18L1, SSX1, SSX2, SSX2B, SSX3, SSX4, SSX4B, SSX5, SSX6P, SSX7, SSX8P, SSX9P,
SUZ12, TAF15, TNFAIP3, TRAF7, TRIM24
